Curated Gene Ontology annotations of one organism
Evidence codes: ISS sequence or structural similarity

DNA geometric change (biological process, GO:0032392)
- N340_05049 (High mobility group protein B2): involved in, ISS
- N340_14289 (HMG box domain-containing protein): involved in, ISS

absorption of visible light (biological process, GO:0016038)
- N340_06102 (Rhodopsin): involved in, ISS

calcium-mediated signaling (biological process, GO:0019722)
- N340_13207 (G-protein coupled receptors family 1 profile domain-containing protein): involved in, ISS

courtship behavior (biological process, GO:0007619)
- N340_03076 (Tyrosine 3-monooxygenase): involved in, ISS

defense response to Gram-negative bacterium (biological process, GO:0050829)
- N340_05049: involved in, ISS

defense response to Gram-positive bacterium (biological process, GO:0050830)
- N340_05049: involved in, ISS

endochondral bone morphogenesis (biological process, GO:0060350)
- N340_13569 (Bone morphogenetic protein receptor type-2): involved in, ISS

epithelial to mesenchymal transition involved in endocardial cushion formation (biological process, GO:0003198)
- N340_07351 (Ribosome receptor lysine/proline rich domain-containing protein): involved in, ISS

grooming behavior (biological process, GO:0007625)
- N340_03076: involved in, ISS

inflammatory response to antigenic stimulus (biological process, GO:0002437)
- N340_05049: involved in, ISS

light absorption (biological process, GO:0016037)
- N340_06102: involved in, ISS

mRNA stabilization (biological process, GO:0048255)
- N340_11560 (Glucagon / GIP / secretin / VIP family domain-containing protein): involved in, ISS

mesenchyme migration (biological process, GO:0090131)
- N340_13785 (Actin, aortic smooth muscle): involved in, ISS

negative regulation of DNA-templated transcription (biological process, GO:0045892)
- N340_02237 (Aryl hydrocarbon receptor repressor): involved in, ISS
- N340_02195 (c-SKI SMAD4-binding domain-containing protein): involved in, ISS

negative regulation of appetite (biological process, GO:0032099)
- N340_03695 (Glucagon / GIP / secretin / VIP family domain-containing protein): involved in, ISS

negative regulation of gene expression (biological process, GO:0010629)
- N340_01402 (Hepatocyte growth factor): involved in, ISS (occurs in skeletal muscle satellite cell); involved in, ISS

negative regulation of satellite cell differentiation (biological process, GO:1902725)
- N340_14348 (Glypican-1): involved in, ISS
- N340_01402: involved in, ISS

negative regulation of skeletal muscle satellite cell proliferation (biological process, GO:1902723)
- N340_14348: involved in, ISS

positive regulation of cartilage development (biological process, GO:0061036)
- N340_13569: involved in, ISS

positive regulation of gene expression (biological process, GO:0010628)
- N340_13785: involved in, ISS (has input UniProtKB:E1C3A6)
- N340_01402: involved in, ISS (occurs in skeletal muscle satellite cell); involved in, ISS

positive regulation of protein phosphorylation (biological process, GO:0001934)
- N340_01402: involved in, ISS (occurs in skeletal muscle satellite cell)

positive regulation of skeletal muscle satellite cell differentiation (biological process, GO:1902726)
- N340_14348: involved in, ISS

positive regulation of skeletal muscle satellite cell proliferation (biological process, GO:1902724)
- N340_14348: involved in, ISS
- N340_01402: involved in, ISS

prolactin secretion (biological process, GO:0070459)
- N340_11560: involved in, ISS

proteoglycan biosynthetic process (biological process, GO:0030166)
- N340_13569: involved in, ISS

response to dexamethasone (biological process, GO:0071548)
- N340_08298 (Solute carrier family 2, facilitated glucose transporter member 1): involved in, ISS (occurs in myoblast)

response to growth hormone (biological process, GO:0060416)
- N340_03076: involved in, ISS (occurs in brain)

response to insulin (biological process, GO:0032868)
- N340_08298: involved in, ISS (occurs in myoblast)

response to light stimulus (biological process, GO:0009416)
- N340_09964 (Guanine nucleotide-binding protein G(T) subunit alpha-1): involved in, ISS (part of pinealocyte; part of pineal body)

response to lipopolysaccharide (biological process, GO:0032496)
- N340_05049: involved in, ISS

skeletal muscle satellite cell migration (biological process, GO:1902766)
- N340_10992 (Transforming protein RhoA): involved in, ISS

social behavior (biological process, GO:0035176)
- N340_03076: involved in, ISS

vocalization behavior (biological process, GO:0071625)
- N340_03076: involved in, ISS

wound healing, spreading of cells (biological process, GO:0044319)
- N340_10992: involved in, ISS

DNA binding, bending (molecular function, GO:0008301)
- N340_05049: enables, ISS
- N340_14289: enables, ISS

DNA-binding transcription factor binding (molecular function, GO:0140297)
- N340_02195: enables, ISS

G protein-coupled receptor activity (molecular function, GO:0004930)
- N340_13207: enables, ISS

all-trans-retinyl-ester hydrolase, 11-cis retinol forming activity (molecular function, GO:0052885)
- N340_10313 (Retinoid isomerohydrolase): enables, ISS

bubble DNA binding (molecular function, GO:0000405)
- N340_14289: enables, ISS

carbon monoxide binding (molecular function, GO:0070025)
- N340_09993 (superoxide dismutase): enables, ISS

cardiolipin binding (molecular function, GO:1901612)
- N340_10313: enables, ISS

core promoter sequence-specific DNA binding (molecular function, GO:0001046)
- N340_02237: enables, ISS

four-way junction DNA binding (molecular function, GO:0000400)
- N340_05049: enables, ISS
- N340_14289: enables, ISS

oxygen binding (molecular function, GO:0019825)
- N340_09993: enables, ISS

peptide hormone binding (molecular function, GO:0017046)
- N340_13207: enables, ISS

phosphatidylcholine binding (molecular function, GO:0031210)
- N340_10313: enables, ISS

phosphatidylserine binding (molecular function, GO:0001786)
- N340_10313: enables, ISS

protein domain specific binding (molecular function, GO:0019904)
- N340_02195: enables, ISS

protein heterodimerization activity (molecular function, GO:0046982)
- N340_02237: enables, ISS

protein homodimerization activity (molecular function, GO:0042803)
- N340_02195: enables, ISS

sequence-specific DNA binding (molecular function, GO:0043565)
- N340_02195: enables, ISS

supercoiled DNA binding (molecular function, GO:0097100)
- N340_14289: enables, ISS

transmembrane signaling receptor activity (molecular function, GO:0004888)
- N340_13207: enables, ISS

tyrosine 3-monooxygenase activity (molecular function, GO:0004511)
- N340_03076: enables, ISS

vinculin binding (molecular function, GO:0017166)
- N340_02068 (LIM zinc-binding domain-containing protein): enables, ISS

brush border (cellular component, GO:0005903)
- N340_12140 (Vinculin): located in, ISS

cell body (cellular component, GO:0044297)
- N340_13785: located in, ISS (part of mesenchymal stem cell)

cell leading edge (cellular component, GO:0031252)
- N340_07828 (Cysteine and glycine-rich protein 1): located in, ISS

cytoplasm (cellular component, GO:0005737)
- N340_05049: located in, ISS
- N340_03076: located in, ISS (part of adrenal medulla)
- N340_07828: located in, ISS
- N340_02780 (Eukaryotic translation initiation factor 2 subunit 1): located in, ISS
- N340_09993: located in, ISS (part of pigmented layer of retina; part of outer plexiform layer of retina; part of retinal ganglion cell; part of camera-type eye photoreceptor cell)
- N340_13785: located in, ISS (part of mesenchymal stem cell)

cytoskeleton (cellular component, GO:0005856)
- N340_06854 (Actin, cytoplasmic type 5): located in, ISS

dense body (cellular component, GO:0097433)
- N340_06854: located in, ISS

extracellular region (cellular component, GO:0005576)
- N340_05049: located in, ISS
- N340_07351: located in, ISS
- N340_08832 (Thyroglobulin type-1 domain-containing protein): located in, ISS

filopodium (cellular component, GO:0030175)
- N340_13785: located in, ISS (part of mesenchymal stem cell)

focal adhesion (cellular component, GO:0005925)
- N340_07828: located in, ISS
- N340_06854: located in, ISS
- N340_02068: located in, ISS

inner dense plaque of desmosome (cellular component, GO:0090637)
- N340_12140: located in, ISS

lamellipodium (cellular component, GO:0030027)
- N340_13785: located in, ISS (part of mesenchymal stem cell)

membrane (cellular component, GO:0016020)
- N340_10313: located in, ISS
- N340_09964: located in, ISS (part of pinealocyte; part of pineal body)

nucleus (cellular component, GO:0005634)
- N340_05049: located in, ISS
- N340_02201 (Actin-related protein 6): located in, ISS
- N340_02195: located in, ISS

outer dense plaque of desmosome (cellular component, GO:0090636)
- N340_12140: located in, ISS

perinuclear region of cytoplasm (cellular component, GO:0048471)
- N340_07351: located in, ISS

plasma membrane (cellular component, GO:0005886)
- N340_13207: located in, ISS
- N340_06854: located in, ISS
- N340_03951 (Protein kinase C alpha type): located in, ISS
- N340_02068: located in, ISS
- N340_12140: located in, ISS

secretory granule (cellular component, GO:0030141)
- N340_07351: located in, ISS

stress fiber (cellular component, GO:0001725)
- N340_07828: located in, ISS
- N340_02068: located in, ISS

terminal web (cellular component, GO:1990357)
- N340_12140: located in, ISS

transcription regulator complex (cellular component, GO:0005667)
- N340_02237: part of, ISS
- N340_02195: part of, ISS

zonula adherens (cellular component, GO:0005915)
- N340_12140: located in, ISS

Organism: Tauraco erythrolophus
